Organism: Homo sapiens
Source: CellMarker 2.0
Tissue: Breast
Condition: normal

Marker genes (7):
- PDGFRB (platelet derived growth factor receptor beta): experiment (PMID 33950524)
- CK18: review (PMID 35048186)
- PDGFRA (platelet derived growth factor receptor alpha): experiment (PMID 33950524)
- POSTN (periostin): experiment (PMID 33950524)
- KRT8 (keratin 8): reported as CK8; review (PMID 35048186)
- EPCAM (epithelial cell adhesion molecule): review (PMID 35048186)
- KRT19 (keratin 19): reported as CK19; review (PMID 35048186)

Cell type: Fibroblast, Breast
Cell Ontology: CL:0000057
Papers: A single-cell RNA expression atlas of normal, preneoplastic and tumorigenic states in the human breast. The EMBO journal 2021 (PMID 33950524) | Breast cancer circulating tumor cells with mesenchymal features-an unreachable target. Cellular and molecular life sciences : CMLS 2022 (PMID 35048186)
